developmental and epileptic encephalopathy 53
Danio rerio, Alliance of Genome Resources disease annotations

A developmental and epileptic encephalopathy characterized by infantile onset of intractable seizures, hypotonia, poor or absent global development, severe intellectual disability and spastic quadriplegia that has material basis in homozygous or compound heterozygous mutation in the SYNJ1 gene on chromosome 21q22.

Identifier: DOID:0080464
Synonyms: DEE53; early infantile epileptic encephalopathy 53; EIEE53
Parent terms: is a early infantile epileptic encephalopathy; is a autosomal recessive disease; is a developmental and epileptic encephalopathy
Evidence codes: IEA electronic annotation

Associated genes (1):
- synj1 (synaptojanin 1): implicated via orthology, IEA based on SYNJ1 (Hsa)
